MIR9-1HG (Homo sapiens): relations recorded in curated interaction databases

MIR9-1HG interacts with APPBP2 (BioGRID) [PMID 33961781]; CDK5 (HPRD) [PMID 10995546]; DDX39A (BioGRID) [PMID 32393512]; FAM47E (BioGRID) [PMID 32296183]; WAPL (BioGRID) [PMID 33961781].